connective tissue disease
Homo sapiens, Harmonizome dataset DISEASES Experimental Gene-Disease Association Evidence Scores

A musculoskeletal system disease that affects tissues such as skin, tendons, and cartilage. (Human Disease Ontology, DOID_65)

Set type: disease
Association: gene-disease associations by integrating evidence from experimental studies
Measurement: genetic association by data aggregation from genome-wide association and other genetic association studies

Genes (627):
SLC2A9, CFB, HLA-B, GPR141, EPDR1, SFRP4, ABCG2, IKZF1, HLA-DPA1, GPR19, TET3, TREH, UBE2L3, CD80, RASGRP3, EIF3E, DUXA, STAT4, C8orf34, HLA-DRB1, BLTP3A, CDKN1B, LRRC18, DRAM1, HLA-DQA1,
ETS1, SLC15A4, XKR6, ITGAX, ARID5B, PXK, PTTG1, ITGAM, KIAA0319L, TNPO3, FAM167A-AS1, PSORS1C1, PSORS1C2, NOTCH4, LOC392787, TNFAIP3, WNT4, LYN, TNIP1, MICB, MICA, AFF1, ELF1, BLK, TNXB,
JAZF1, HIP1, CREBL2, PRDM1, WNT2, PRMT2IP, ATF6B, PRR14, BRD2, ZC3H10, OPTN, HLA-DQA2, HLA-DOB, SCUBE1, PRRC2A, SOX5, NMNAT2, PRRT1, LINC00208, HLA-DPB1, PDHX, HLA-DPB2, SAMD9L, TNKS, ICA1,
CDH7, ZC3H12D, ANKS1A, ZNF689, TNFSF4, HSPA1L, ATG5, IRF5, CLEC16A, TIMP2, FCGR2A, ISG20, MUC21, GRB10, CD247, DDA1, WHR1, COL25A1, LY6G6F, ABHD16A, LEF1, GALNT3, HLA-C, PDZK1, MICAL3,
WDFY4, SLC29A3, IL10, NTNG2, SLC17A3, TBL1XR1, GHR, SLC1A7, EHF, OSBPL8, BANK1, PTPN22, LAMC2, APOBEC4, LYST, RGL1, SCN10A, IKZF3, SEZ6L2, OR4A15, NEGR1, MEPE, FAM3C, NAALADL2, TMC2,
PHRF1, SLC7A11, BACH2, NRXN1, SLC44A4, LRP5, SLC22A11, INHBC, CTNNB1, TRIM26, HROB, PBX2, FUBP3, ERAP1, RNF5, SKIC2, JAG1, KCNMA1, KRTCAP2, TRIM46, SMG6, EHMT2, CIMIP6, AKAP11, MAP4K2,
HNF4G, HLF, A1CF, CLCN7, AIF1, AXIN1, MPP7, SFMBT1, TRIM31, ATAT1, MARK3, VEGFA, HOXC6, HOXC4, NFKBIE, WNT16, DHH, SUPT3H, RPS6KA5, TRIM40, PSMB9, C6orf47, IGF1R, IDUA, NEU1,
COLEC10, DNM3, AFF3, ZFP57, ZNF99, TNFRSF11B, PLD4, PML, TNFSF11, POU5F1, SLC17A1, HLA-E, IP6K3, MEF2C, OVOL1, UBE2Q2, IL23R, WLS, TRIM15, HLA-A, NME8, TNFRSF11A, ZNF518B, ANXA3, PSMB8,
PPP1R11, BAZ1B, PUS10, KLHL42, LY6G5C, RPS12, DOK6, LEKR1, MUCL3, SEM1, ATXN2, IL2RA, RPP21, DOT1L, ANKRD55, CCR6, DCDC1, R3HDM2, SOX9, RIN3, TMEM171, NRXN2, POLR1H, MAPT, SF1,
GPATCH1, HLA-DOA, CPED1, INSIG2, PDXDC1, DHX16, C6orf15, BAG6, CSF2, HLA-G, LBX1, TRHR, USF3, NFKBIL1, SPATA31F1, BCL2L15, SPRED2, PDE2A, REL, CCSER2, IL12B, NUP205, NFAT5, CPN1, SGK1,
MLN, RREB1, CCDC170, PKDCC, GCKR, TMEM263, TIMMDC1, ANAPC1, ALDH7A1, HSD17B8, FMN2, SLC22A12, ITPR3, LTBR, CD40, ABCF1, KIF21B, AIRE, ARHGAP1, PRKAG2, JMJD1C, RTKN2, GNL3, GPANK1, ABCF2,
REEP3, ABT1, CARMIL1, STC1, B3GNT1, CTLA4, IER3, CRHR1, SLC16A9, ATP8A1, BCAS3, C2orf69, TNF, KIFC1, PTPN2, PHF19, ORC4, OCA2, ESR1, GLYAT, CD83, SOST, HDAC5, ADAMTS18, SEC24B,
SPTBN1, MCF2L, CCL27, UQCC2, PADI4, FAM169BP, RUNX3, CCL21, MLXIP, BAZ1A, RSPO3, VTCN1, MACIR, RAP1A, MECOM, PSMA4, NFIA, CNTFR, LIN7C, ZKSCAN4, FAM107A, SPSB1, C5, MIMS1, DUS4L,
CDSN, MCTP1, ZSCAN26, COG5, RIPOR2, NKAPL, HNF1A, BTN2A1, PPP1R10, KIF5A, PYGM, SLC25A43, MMEL1, TBC1D8, RIT2, INSR, BATF, ADGRG6, RAB14, GALNT18, SP7, CERS2, CDH12, PPM1H, EDIL3,
SLC7A1, ADPGK, MDGA2, XKR9, CLSTN2, ENOX1, TRAF1, TRPS1, OR2H1, COL11A2, QRICH2, NRG1, CCNG2, ADGRV1, APOM, GNL1, PGBD1, LOC401324, MAS1L, CTIF, SLC6A11, NR5A2, CPXM1, PLCL1, LTA,
ZNF175, PARD3B, PDS5A, PRKCH, ASB15, RPS18, SOX6, FAR1, OSBPL1A, OLIG3, AGPAT5, B4GALT1, GDAP1, PHACTR3, PAPOLA, RNASET2, STXBP6, GRHL2, OTUD7A, N4BP1, ZSCAN9, ERC2, CLDN24, DLG2, FGF5,
ETFA, FRK, BCOR, CKAP5, PCDH15, IBSP, PAX5, FADS2, FADS1, TOP2B, FGFR2, MLLT3, ZPBP2, NTN1, RCHY1, CYP4F22, IL1RAP, ZNF165, DDX39B, CTNNBL1, TGFBR3, CXCR4, CDH6, RBM38, BICD1,
DDHD1, KCNC2, IL11RA, SLC22A7, PRICKLE1, GRIN2A, CEP128, SLC30A10, OR13C8, PJA2, NGLY1, CRIP3, GABARAPL3, IL6R, LMX1A, PCM1, ANO6, CDH2, USP2, MGAT5, CEP43, CTNNA3, LOC399716, NRG3, NPY,
PARP4, PDE3A, PRKN, HRH2, TMEM182, SLC30A1, RPLP1, TRIM27, ZKSCAN8, UBXN4, IL21R, MC4R, FRMD4B, TBX5, BMS1, SMIM21, GCH1, UMOD, SLC10A2, LONRF2, ARHGEF3, IL2RB, H2BC5, TREML4, PHACTR1,
ARID1B, CASKIN2, RBMS3, BMPR2, CADM1, TMPO, KLF7, EGR2, PLA2G4A, PLCB1, HK2, TAPBP, CTNNA2, GAD1, MAP2K6, POSTN, VAMP1, DCLRE1C, SHF, TBC1D5, CNTNAP4, KCNJ3, CNTNAP2, LEMD2, TMEM121,
DAXX, PIGN, OR2B6, TBKBP1, UHRF2, FTO, MYO18B, DAB2, PRKCB, MAGI3, CDK6, OR5V1, SCG2, KCNH8, FGF14, PDK1, UBASH3A, KCNMB2, CACNG4, PRL, OLFML3, DNAI1, UNC5C, LACC1, SLC9A2,
SLCO1C1, SHISA9, WDR1, PLD5, METTL6, RBFOX2, TENM2, MRPS31, R3HDM1, ZRANB3, UBR3, BLTP1, ENHO, SIGLEC6, ZBTB38, TAGAP, VSTM4, LCT, BTN3A3, ANTXR2, MALRD1, ALPL, GPX3, NCALD, SH2B3,
HMG20A, LINC03041, ZMYM4, SLC48A1, PAPOLG, GSN, ADGRA1, SALL3, PPP1R18, HSPA13, FOXO1, SULT1C3, DSCAM, GALC, TUT7, TRHDE, SLC71A2, SFTA2, KIAA1217, HSPA14, ZDBF2, TNR, DCSTAMP, PTPRJ, EMILIN2,
RAB3GAP1, RELCH, NRM, ATE1, SMC2, TCOF1, SAXO1, NYAP2, ARHGAP26, HSP90AA6P, SLC17A8, ERBB4, HLA-DMA, EIF4E3, ETV5, CDNF, AHR, DACH1, PTMAP5, C9orf152, FREM1, SHKBP1, HPSE2, CELF2, TBX20,
RASSF8, MMP16, PADI2, CALCOCO1, PABPC4L, CD2, TMEM135, DEPDC5, PRSS16, FAM135B, GMPR, YTHDC2, PHTF1, NPAT, RSBN1, PTGER4, IL1R1, H1-3, CCDC162P, SNAPC4, CYP2C8, UBE2E3, SLC17A2, CAST, BTN1A1,
CSF2RB, CHL1
